Organism: Homo sapiens
Source: Harmonizome dataset GeneSigDB Published Gene Signatures
Set type: PubMedID
Association: gene-PubMedID associations by PubMedID of publication reporting gene signature
Measurement: association by data aggregation

Genes (32):
- IRF9 (interferon regulatory factor 9)
- SP100 (SP100 nuclear body protein)
- STAT1 (signal transducer and activator of transcription 1)
- IFI44L (interferon induced protein 44 like)
- ISG15 (ISG15 ubiquitin like modifier)
- IFI35 (interferon induced protein 35)
- IFI44 (interferon induced protein 44)
- TGIF1 (TGFB induced factor homeobox 1)
- OAS1 (2'-5'-oligoadenylate synthetase 1)
- SP110 (SP110 nuclear body protein)
- LY6E (lymphocyte antigen 6 family member E)
- PLSCR1 (phospholipid scramblase 1)
- PSME2 (proteasome activator subunit 2)
- TDRD7 (tudor domain containing 7)
- IFIT3 (interferon induced protein with tetratricopeptide repeats 3)
- IFITM3 (interferon induced transmembrane protein 3)
- EIF2AK2 (eukaryotic translation initiation factor 2 alpha kinase 2)
- IFI6 (interferon alpha inducible protein 6)
- IFI30 (IFI30 lysosomal thiol reductase)
- MORC3 (MORC family CW-type zinc finger 3)
- RXRA (retinoid X receptor alpha)
- ADAR (adenosine deaminase RNA specific)
- BST2 (bone marrow stromal cell antigen 2)
- IRF7 (interferon regulatory factor 7)
- APOBEC3G (apolipoprotein B mRNA editing enzyme catalytic subunit 3G)
- ERG (ETS transcription factor ERG)
- OAS2 (2'-5'-oligoadenylate synthetase 2)
- UBE2L6 (ubiquitin conjugating enzyme E2 L6)
- UBE2A (ubiquitin conjugating enzyme E2 A)
- IFIT1 (interferon induced protein with tetratricopeptide repeats 1)
- CMTR1 (cap methyltransferase 1)
- MX1 (MX dynamin like GTPase 1)

Set: 16007187-GeneList
Study: PMID:16007187
Link: http://genesigdb.org/genesigdb/signaturedetail.jsp?signatureId=16007187-GeneList
